Organism: Homo sapiens
Source: CellMarker 2.0
Tissue: Myometrium
Condition: Fibroid

Marker genes (2):
- CD44 (CD44 molecule (IN blood group)): experiment (PMID 25989979)
- STRO-1: experiment (PMID 25989979)

Cell type: Cancer stem cell, Myometrium, Fibroid
Papers: Stro-1/CD44 as putative human myometrial and fibroid stem cell markers. Fertility and sterility 2015 (PMID 25989979)
